Phenotype: resistance to chemicals: decreased (menadione)
Species: Candida albicans SC5314
Database: Candida Genome Database phenotype annotations
Parent terms: is a resistance to chemicals: decreased

Genes whose perturbation gives this phenotype (12):
- SOD2 (superoxide dismutase): null, homozygous diploid, classical genetics PMID:19019164
- SOD1 (superoxide dismutase): null, homozygous diploid, classical genetics PMID:19019164
- CAALFM_CR10140WA (uncharacterized protein): null, homozygous diploid, classical genetics PMID:26087349
- CAP1 (DNA-binding transcription factor): null, homozygous diploid, classical genetics PMID:20608985
- SUR7 (Sur7p): null, homozygous diploid, classical genetics PMID:22202230
- ALI1 (Ali1p): null, homozygous diploid, classical genetics PMID:26087349
- NUO2 (Nuo2p): null, homozygous diploid, classical genetics PMID:26087349
- HOG1 (mitogen-activated protein kinase): null, homozygous diploid, classical genetics PMID:20608985
- PST3 (flavodoxin-like fold family protein): null, homozygous diploid, classical genetics PMID:26087349; null, homozygous diploid, classical genetics PMID:26325183
- SOD3 (Sod3p): null, homozygous diploid, classical genetics PMID:32817456
- CCP1 (cytochrome-c peroxidase): null, homozygous diploid, classical genetics PMID:29031807
- SSK1 (mitogen-activated protein kinase kinase kinase): null, homozygous diploid, classical genetics PMID:39715274
